# positive regulation of glutamate secretion (GO:0014049)

Organism: Mus musculus
Source: miEAA, GO Annotations indirect mature

microRNAs (34):
mmu-miR-425-5p mmu-miR-362-3p mmu-miR-7b-5p mmu-miR-1897-5p mmu-miR-1199-5p mmu-miR-324-3p mmu-miR-5098 mmu-miR-362-5p mmu-miR-216b-5p mmu-miR-129-5p mmu-miR-329-3p mmu-miR-17-5p mmu-miR-19b-3p mmu-miR-28b mmu-miR-9-5p mmu-miR-495-3p mmu-miR-216a-5p mmu-miR-301b-3p mmu-miR-758-3p mmu-miR-3089-5p mmu-miR-30e-5p mmu-miR-3057-5p mmu-miR-5135 mmu-miR-1195 mmu-miR-466i-3p
mmu-miR-1896 mmu-miR-223-3p mmu-miR-3061-3p mmu-miR-760-5p mmu-miR-1192 mmu-miR-339-5p mmu-miR-34b-5p mmu-miR-5130 mmu-miR-28c
